Set: Asthma GSE4302
Species: Homo sapiens
Database: Enrichr library Disease Signatures from GEO down 2014
Study: GSE4302
Set type: genes differentially expressed in disease samples or models against controls
Resource: http://www.ncbi.nlm.nih.gov/geo/

Genes (300):
TMT1B, DNAJB8-AS1, IPO8, PRO1483, CTLA4, SLC66A3, PCSK2, ARMCX4, IFNW1, BRD10, OR2F1, TKTL2, RSBN1L, FBXL14, IZUMO2, PRSS2, ZNF229, LOC339807, GLRB, LRRC3, NXNL1, DEFB126, GLP1R, SMC1B, KRTAP2-1,
PP13439, RIPOR1, AOX1, RIMS3, B4GALNT1, BKGD, C1GALT1, LOC643659, ZNF674, ADAMTS12, NYAP2, ADAM22, FLJ37035, APIP, TRABD2B, TEX26-AS1, TRIM3, CRYGN, GARNL3, LINC02873, EQTN, E2F5, LINC00165, CD300LB, RBFA,
NHEG1, C9, DDR2, MYO1H, KCNJ11, CDIN1, SV2B, POLR2M, LINC03122, PART1, CTNND2, LOC100240734, TMPRSS13, RNF213, FRRS1, C1orf94, BPIFC, FXR2, AKAP7, KCNA2, HDAC8, PLCZ1, KLK13, MMD2, TRIM9,
GRM1, KCNB2, AK5, OCR1, RPA4, NID2, LOC284395, SEL1L3, LOC100507534, LINC01545, SV2C, UNC13A, USP22, SOX8, RSU1P2, KCNA10, LOC729164, ILDR1, SHC2, NOC2L, SLC2A2, OR2C3, PCSK1, DOCK1, CECR3,
SMR3A, TOP1P2, EPC2, PRR14L, VPS50, MORC1, ZDHHC14, LOC147791, CSNK1G2-AS1, SLC23A3, NUDT10, MIAT, OR1D2, SPAG11B, AQP4, CILP, SYT14, CD28, MEF2C, TRPV2, RFPL1S, TNFSF8, LOC100128164, MRO, GPR31,
SGCZ, FBXO39, ADGRF4, RAB30, RASGRF2, PXDNL, LINC00560, FLJ35700, TECRL, MACROD2, ACTR3BP2, SLC25A1, MBNL3, LOC646626, CGA, RBM11, VGLL1, NALF1, LOC100288590, CLSTN2, FASLG, LY86-AS1, GLIS1, TENM1, LOC340017,
RNGTT, P2RY12, SCN2B, PRDX6, RFTN1, MIR9-1HG, KRTAP4-8, CYTL1, CTRB1, LINC00477, OR51I2, EARS2, ZNF292, SPATA9, PITX2, BLTP1, LOC100130872, ARL10, PITPNM2, RAB39B, ZIM3, LOC340074, PLEKHA8, TSPEAR-AS1, IQCF5,
KRT73, BARX2, PIK3R4, SCARB1, EDA, EIF4G3, PDLIM3, C3orf62, CHD5, LOC340581, GABRR3, PASD1, STX11, OPRK1, SLCO3A1, SIRT2, SMPDL3B, ST8SIA3, LINC00671, DLGAP3, SEMA3D, CYP3A4, DDI1, RND1, AHI1-DT,
ARID3A, MMP11, PTPRB, PRKCA, LOC401134, SLAMF1, GNG13, LINC00315, GLT8D2, CRH, ZNF625, PAX4, ATP1A2, ADAM2, ZNF208, TAS2R1, LINC01587, UCP1, LINC00308, PAQR9, SLC17A7, LOC283693, ZSCAN23, LGALS13, ATP9B,
ARGLU1-DT, MEIOB, SALL3, CAB39L, CFAP97D1, ZIC1, OPN1SW, FAM234B, SLC22A25, C10orf53, CD300LD-AS1, CDSN, H2BC13, SEMG1, GRIK3, ARHGAP28, AICDA, ZNF620, CAMK2G, LOC150051, SLC25A31, GOSR2, CYP4F2, MUSTN1, NCBP1,
OR6B1, CDKN2B-AS1, PDGFD, OR2J3, GDF3, IFNG, MRPL22, CAPN6, EPB41L4B, ACTN2, LIPJ, ATP13A4, EHBP1L1, UGGT1, CA11, MFAP3L, EPHA6, OR2S2, MYL4, BCL2L13, ACSL6, NOVA1, ANKAR, ADORA2A-AS1, NSD1,
MPP2, S100G, ADAM7, ASB17, DCAF1, AGXT, GRIA2, H2AC15, C6orf58, MGC34800, RBFOX3, OR1D4, XKRY, ADPRH, RAPGEF5, MPZL3, LINC00473, ATP6V1H, SYNPR, TRPM1, NCAM2, VSX1, C3orf80, LOC399900, NPCDR1
